# photoreceptor inner segment membrane

Organism: Sus scrofa
Source: Gene Ontology annotations
Aspect: cellular component
Evidence codes: IEA electronic annotation; ISS sequence or structural similarity

The membrane surrounding the inner segment of a vertebrate photoreceptor. The photoreceptor inner segment contains mitochondria, ribosomes and membranes where opsin molecules are assembled and passed to be part of the outer segment discs.

Genes annotated directly (1):
- RHO (rhodopsin): located in, ISS; IEA

Identifier: GO:0060342
Parent terms: is a plasma membrane region; part of photoreceptor inner segment
